Organism: Homo sapiens
Source: KEA3, GTEx.coexp library
Content: genes co-expressed with the kinase across GTEx samples

Co-expressed genes (300):
AARSD1 ABCA17P ABCC12 ABHD1 ACR ACRBP ACRV1 ACTL7A ACTL7B ACTL9 ACTRT2 ADAM29 ADIG AFG1L AGBL1-AS1 ALKBH7 ARHGAP28 ART5 ATG9A ATP1A4 ATP23 ATP6V1E2 ATP8B5P AURKAIP1 AURKC
BAG6 BOD1L2 BOLL BPIFA3 BRAP BRWD1-AS2 BTG4 C10orf62 C12orf42 C16orf82 C16orf90 C16orf95 C16orf96 C1orf56 C20orf141 C3orf22 CABYR CALR3 CATSPER3 CATSPER4 CATSPERE CATSPERZ CBY2 CCDC116 CCDC157
CCDC182 CCDC185 CCDC197 CCDC27 CCDC63 CCDC87 CCDC91 CCER1 CCT6B CDIPTOSP CDKL3 CDNF CEP85 CEP85L CFAP107 CFAP184 CFAP46 CFAP97D1 CHCT1 CIMAP1D CIMIP4 CLPB COA8 COX8C CPA5
CRAT CSMD2-AS1 CUL1 CUL3 DCAF1 DCUN1D1 DDI1 DDX20 DEUP1 DHX57 DNAJB3P DNAJB7 DNAJB8 DNAJC4 DRC5 DRG1 DRICH1 EFCAB6 ELP5 ERICH2 ERICH6 ERVW-1 FAF1 FAM181A-AS1 FAM186B
FAM217A FAM220A FAM221B FAM222A-AS1 FANCD2OS FBXO24 FBXO25 FBXW5 FNDC11 FSCN3 FTMT FUZ FXR1 GAPDHS GARIN1B GARIN5A GARIN5B GBX1 GDF9 GGN GKAP1 GPS2 GPX4 GRK4 GSG1
GTSF1 H1-7 HDGFL2 HIRIP3 HSPA1L IL13 INCA1 IPO13 IPO5 IQCF1 IQCF2 IQCF3 IRAG1-AS1 IRGC IZUMO2 IZUMO4 KCNQ5-AS1 KDM4D KIF9 KLHDC3 KLHL10 KLHL11 LCA5L LEF1-AS1 LEMD1
LIAT1 LINC00658 LINC00927 LINC01095 LINC01191 LINC01471 LINC02901 LRRC52 LRWD1 LYZL1 LYZL2 LYZL4 MAEL MARCHF10 MARCHF11 MCMDC2 MED26 MEIOC MFF MISFA MLF1 MROH5 MROH8 MRPS15 MTNAP1
NAA80 NDUFAF3 NDUFAF7 NDUFV2-AS1 NEK10 NKAPL NPHP1 NRAV NRDC NT5C1B NTMT1 NUPR2 NUTM1 OAZ3 ODF1 OR2H1 PCAT6 PCM1 PCSK4 PCYT2 PFN4 PGP PHF7 PIAS2 PIH1D2
PIPSL PKD2L2 PLAAT1 POLRMT PPM1G PPM1J PRKACG PRKAR2A-AS1 PROCA1 PRR30 PRSS54 PSMF1 RBMXL2 RNF114 RNF133 RNF151 RNF32 ROPN1 ROPN1B ROPN1L RPL10L RPUSD3 RSPH6A RUVBL2 SAC3D1
SAXO5 SFMBT1 SHARPIN SLC22A14 SLC35E4 SLC35G3 SMKR1 SOX30 SPACA1 SPACA3 SPACA4 SPACA7 SPATA19 SPATA24 SPATA31C1 SPATA31C2 SPATA31F1 SPATA31G1 SPATA32 SPATA33 SPATA42 SPATA46 SPEM1 SPEM2 SPMAP2
SPPL2C SRRM2-AS1 STK11 STKLD1 STPG3 SUN5 SYCE3 TBATA TBC1D21 TBC1D28 TCP11 TEKT3 TEX38 TEX46 THAP9 TLE4 TMCO2 TMEM210 TMEM239 TMEM270 TNP1 TRMT1L TSACC TSGA13 TSKS
TSPAN16 TTLL10 TTLL13 TUBG1 TULP2 UBL4B USP2 USP25 USP6 VRK3 WBP2NL WDR53 WDR62 XRRA1 YBX2 YPEL1 ZBTB20 ZC2HC1C ZFAND4 ZMYND12 ZNF541 ZNF546 ZNF628 ZNHIT2 ZNRF4

Kinase: DYRK1B (dual specificity tyrosine phosphorylation regulated kinase 1B)
